Organism: Mus musculus
Source: Mouse Genome Informatics, Mammalian Phenotype annotations of single-gene genotypes

Genes whose perturbation gives this phenotype (5):
- Sirt1 (sirtuin 1): Sirt1<tm1.1Cxd>/Sirt1<tm1.1Cxd> PMID:18835033
- Aldh1a2 (aldehyde dehydrogenase family 1, subfamily A2): Aldh1a2<tm1Ipc>/Aldh1a2<tm1Ipc> PMID:10192400
- Rbl2 (RB transcriptional corepressor like 2): Rbl2<tm1Mru>/Rbl2<tm1Mru> PMID:9806916
- Mecom (MDS1 and EVI1 complex locus): Mecom<tm1Mmor>/Mecom<tm1Mmor> PMID:9256345
- T (brachyury, T-box transcription factor T): T/T; T<c>/T<c> PMID:5906493

Phenotype: absent hindlimb buds
absence or loss of the limb bud that normally develops into a hindlimb (usually the leg or back limb in mammalian species)
Identifier: MP:0013168
Synonyms: absence of hind limb buds; absent posterior limb buds
Parent terms: is a absent limb buds; is a abnormal hindlimb bud morphology
